Organism: Homo sapiens
Source: Human Reference Atlas ASCT+B tables
Organ: blood pelvis
References: https://doi.org/10.1002/jcla.20001

Gene markers (7):
IGHG1 CD82 SELL CD27 MS4A1 CD19 IGHA1

Protein markers (7):
CD19+, CD20+, CD21+, CD22+, CD27+, IgD+/-, IgM+/-

Cell type: memory B cell, blood pelvis
Located in: Blood
